Organism: Bos taurus
Source: Gene Ontology annotations
Aspect: molecular function
Evidence codes: IBA biological aspect of ancestor; IEA electronic annotation; ISS sequence or structural similarity

Genes annotated directly (3):
- BACE1 (beta-secretase 1): enables, IEA; ISS; IBA
- NRIP2 (nuclear receptor interacting protein 2): enables, IBA
- PIP (prolactin induced protein): enables, IBA; IEA

Genes annotated directly: enables, IEA (18):
REN, PAG18, BACE2, PAG16, LOC521902, MGC157405, CASP7, PAG7, CASP3, ASPRV1, PAG9, PAG6, PAG21, SPPL2C, PAG15, DDI2, PAG17, NRIP3

Genes annotated directly: enables, IEA; IBA (21):
MGC157408, DDI1, PAG8, PAG5, PAG12, PAG4, PGA5, PAG10, LOC281964, G3N087, PAG2, PAG11, PGC, G3X7I3, PAG20, PAG14, CYM, CTSD, PAG3, NAPSA, PAG19

Further genes annotated to more specific terms (6):
- HM13 (histocompatibility minor 13)
- PSEN1 (presenilin 1)
- PSEN2 (presenilin 2)
- SPPL2A (signal peptide peptidase like 2A)
- SPPL2B (signal peptide peptidase like 2B)
- SPPL3 (signal peptide peptidase like 3)

GO term: aspartic-type endopeptidase activity
Catalysis of the hydrolysis of internal, alpha-peptide bonds in a polypeptide chain by a mechanism in which a water molecule bound by the side chains of aspartic residues at the active center acts as a nucleophile.
Identifier: GO:0004190
Synonyms: aspartic endopeptidase activity
Parent terms: is a endopeptidase activity; is a aspartic-type peptidase activity
Child terms with annotated genes: aspartic endopeptidase activity, intramembrane cleaving (7)
